Organism: Homo sapiens
Source: Harmonizome dataset GeneRIF Biological Term Annotations
Set type: biological term
Association: gene-biological term associations from literature-supported statements describing functions of genes
Measurement: association by literature curation

Genes (19):
SP110, ROCK1, MAPK3, IL1B, ATG14, IL6, SELL, CYBB, CASP3, BECN1, IFNG, BCL2A1, CYBA, NPC1, ABL1, MAPK1, SYK, TNF, SELPLG

Set: anaplasma
